Organism: Macaca mulatta
Source: Gene Ontology annotations
Aspect: molecular function
Evidence codes: IBA biological aspect of ancestor; IEA electronic annotation; ISS sequence or structural similarity

Genes annotated directly (2):
- LOC678688 (cytochrome P450 family 2 subfamily E member 1): enables, IBA; IEA; ISS
- CYP17A1 (cytochrome P450 family 17 subfamily A member 1): enables, IEA; ISS

Genes annotated directly: enables, IBA; IEA (26):
A0A5F7ZH34 A0A5F7ZNA4 CYB561D2 CYGB CYP2A23 CYP2A29 CYP2C19 CYP2D6 CYP2G2 CYP2R1 CYP2U1 CYP2W1 F6Z1B3 FLVCR2 HBA HBA1 HBE1 HBG2 HBM HBQ1 HMOX1 LOC114675607 LOC678691 SLC48A1 SUOX
TDO2

Genes annotated directly: enables, IEA; IBA (14):
CAT, CYB5A, CYB5B, CYP2J2, CYP2B6, CYP46A1, CYP2C76, CYP2C8, CYP2A24, CYP2E1, HBB, CYP2S1, HMOX2, CYP2C18

Genes annotated directly: enables, IEA (91):
ADGB, AMBP, COX1, CYB5D2, CYB5R4, CYBA, CYBB, CYC1, CYCS, CYP11A1, CYP11B1, CYP11B2, CYP19A1, CYP1A1, CYP1A2, CYP1B1, CYP1D1, CYP20A1, CYP21A2, CYP24A1, CYP26A1, CYP26B1, CYP26C1, CYP27A1, CYP27B1,
CYP27C1, CYP2A26, CYP2C9, CYP2C93, CYP2F1, CYP39A1, CYP3A4, CYP3A43, CYP3A5, CYP3A7, CYP4A11, CYP4A45, CYP4B1, CYP4F11, CYP4F12, CYP4F22, CYP4F8, CYP4V2, CYP4X1, CYP51A1, CYP7A1, CYP7B1, CYP8B1, DGCR8, DUOX1,
DUOX2, EIF2AK1, EPX, F7G769, FA2H, GUCY1A1, GUCY1A2, GUCY1B1, HCCS, HRG, IDO1, IDO2, JAK2, KCNH7, KRIT1, LOC719317, LPO, MB, MPO, NGB, NOS1, NOS2, NOS3, NOX3, NOX4,
NR1D1, PGRMC1, PGRMC2, PTGIS, PTGS1, PTGS2, PXDN, PXDNL, RSAD1, SRC, STC2, STEAP3, STEAP4, TBXAS1, THAP4, TPO

Genes annotated directly: enables, IBA (5):
FLVCR1, HEBP1, HEBP2, LOC711326, SDHD

GO term: heme binding
Binding to a heme, a compound composed of iron complexed in a porphyrin (tetrapyrrole) ring.
Identifier: GO:0020037
Synonyms: haem binding
Parent terms: is a tetrapyrrole binding
